# Peri-Implantitis

Organism: Homo sapiens
Source: DisGeNET, all sources
Class: Disease or Syndrome

Score 0.1 to 0.3 (2):
IL1A IL1B

Score below 0.1, mostly text-mined (60):
- TNF (tumor necrosis factor)
- TNFRSF11B (TNF receptor superfamily member 11b)
- MMP8 (matrix metallopeptidase 8)
- IL1RN (interleukin 1 receptor antagonist)
- IL6 (interleukin 6)
- OLR1 (oxidized low density lipoprotein receptor 1)
- CD14 (CD14 molecule)
- IL17A (interleukin 17A)
- TLR2 (toll like receptor 2)
- TLR4 (toll like receptor 4)
- VEGFA (vascular endothelial growth factor A)
- TNFSF11 (TNF superfamily member 11)
- IL22 (interleukin 22)
- IL23A (interleukin 23 subunit alpha)
- BOP
- BTF3P11 (basic transcription factor 3 pseudogene 11)
- CAD (carbamoyl-phosphate synthetase 2, aspartate transcarbamylase, and dihydroorotase)
- CALR (calreticulin)
- CD38 (CD38 molecule)
- CD44 (CD44 molecule (IN blood group))
- CD68 (CD68 molecule)
- CCR5 (C-C motif chemokine receptor 5)
- CPA1 (carboxypeptidase A1)
- CSF1 (colony stimulating factor 1)
- DEFB1 (defensin beta 1)
- DEFB4A (defensin beta 4A)
- FGF2 (fibroblast growth factor 2)
- FN1 (fibronectin 1)
- FUT4 (fucosyltransferase 4)
- CXCR3 (C-X-C motif chemokine receptor 3)
- HIF1A (hypoxia inducible factor 1 subunit alpha)
- IL1R1 (interleukin 1 receptor type 1)
- IL4 (interleukin 4)
- CXCL8 (C-X-C motif chemokine ligand 8)
- IL10 (interleukin 10)
- MIP (major intrinsic protein of lens fiber)
- MMP2 (matrix metallopeptidase 2)
- MMP9 (matrix metallopeptidase 9)
- MPO (myeloperoxidase)
- PPIA (peptidylprolyl isomerase A)
- CCL2 (C-C motif chemokine ligand 2)
- SFRP1 (secreted frizzled related protein 1)
- SNAP25 (synaptosome associated protein 25)
- SPP1 (secreted phosphoprotein 1)
- TERT (telomerase reverse transcriptase)
- TGFB1 (transforming growth factor beta 1)
- TIMP2 (TIMP metallopeptidase inhibitor 2)
- WNT5A (Wnt family member 5A)
- TNFSF12 (TNF superfamily member 12)
- HERPUD1 (homocysteine inducible ER protein with ubiquitin like domain 1)
- PARK7 (Parkinsonism associated deglycase)
- DKK2 (dickkopf Wnt signaling pathway inhibitor 2)
- SOST (sclerostin)
- IL21 (interleukin 21)
- MTG1 (mitochondrial ribosome associated GTPase 1)
- IL34 (interleukin 34)
- BRINP3 (BMP/retinoic acid inducible neural specific 3)
- MIR27A (microRNA 27a)
- TNFSF12-TNFSF13 (TNFSF12-TNFSF13 readthrough)
- DEFB4B (defensin beta 4B)

UMLS: C2936258
